Gene list: all <2fold gene keratinocyte
Species: Homo sapiens
Database: Enrichr library Enrichr Users Contributed Lists 2020
Set type: gene lists contributed by users
Resource: https://maayanlab.cloud/Enrichr

Genes (120):
- AADACL3 (arylacetamide deacetylase like 3)
- ADD2 (adducin 2)
- AFP (alpha fetoprotein)
- AGT (angiotensinogen)
- AHSG (alpha 2-HS glycoprotein)
- ALB (albumin)
- AMBP (alpha-1-microglobulin/bikunin precursor)
- APOA1 (apolipoprotein A1)
- APOA2 (apolipoprotein A2)
- APOB (apolipoprotein B)
- APOH (apolipoprotein H)
- BPIFB2 (BPI fold containing family B member 2)
- CD3E (CD3 epsilon subunit of T-cell receptor complex)
- CFI (complement factor I)
- COL15A1 (collagen type XV alpha 1 chain)
- CP (ceruloplasmin)
- CXCR4 (C-X-C motif chemokine receptor 4)
- CYP21A1P (cytochrome P450 family 21 subfamily A member 1, pseudogene)
- CYP21A2 (cytochrome P450 family 21 subfamily A member 2)
- DLK1 (delta like non-canonical Notch ligand 1)
- DPPA4 (developmental pluripotency associated 4)
- ELMO1 (engulfment and cell motility 1)
- FBF1 (Fas binding factor 1)
- FGA (fibrinogen alpha chain)
- FGB (fibrinogen beta chain)
- FGL1 (fibrinogen like 1)
- FSD2 (fibronectin type III and SPRY domain containing 2)
- GATA1 (GATA binding protein 1)
- GATA2 (GATA binding protein 2)
- GDF6 (growth differentiation factor 6)
- GTSF1 (gametocyte specific factor 1)
- HBA1 (hemoglobin subunit alpha 1)
- HBA2 (hemoglobin subunit alpha 2)
- HBE1 (hemoglobin subunit epsilon 1)
- HBG1 (hemoglobin subunit gamma 1)
- HBG2 (hemoglobin subunit gamma 2)
- HBZ (hemoglobin subunit zeta)
- HOXB9 (homeobox B9)
- HTRA3 (HtrA serine peptidase 3)
- IGFBP1 (insulin like growth factor binding protein 1)
- IGKC (immunoglobulin kappa constant)
- IGLC2 (immunoglobulin lambda constant 2)
- IGLC3 (immunoglobulin lambda constant 3 (Kern-Oz+ marker))
- IGLC6 (immunoglobulin lambda constant 6)
- IGSF1 (immunoglobulin superfamily member 1)
- ITGAL (integrin subunit alpha L)
- ITIH2 (inter-alpha-trypsin inhibitor heavy chain 2)
- ITIH3 (inter-alpha-trypsin inhibitor heavy chain 3)
- JCHAIN (joining chain of multimeric IgA and IgM)
- KRTAP5-10 (keratin associated protein 5-10)
- KRTAP5-2 (keratin associated protein 5-2)
- KRTAP5-7 (keratin associated protein 5-7)
- LCE3A (late cornified envelope 3A)
- LCE3B (late cornified envelope 3B)
- LCE3C (late cornified envelope 3C)
- LCE3D (late cornified envelope 3D)
- LCE3E (late cornified envelope 3E)
- LIN28A (lin-28 RNA binding posttranscriptional regulator A)
- LYZ (lysozyme)
- MASP1 (MBL associated serine protease 1)
- MSMP (microseminoprotein, prostate associated)
- MZB1 (marginal zone B and B1 cell specific protein)
- ORM1 (orosomucoid 1)
- ORM2 (orosomucoid 2)
- OXCT2 (3-oxoacid CoA-transferase 2)
- PPAN (peter pan homolog)
- PPAN-P2RY11 (PPAN-P2RY11 readthrough)
- PRSS1 (serine protease 1)
- PRSS2 (serine protease 2)
- PRSS3 (serine protease 3)
- PRSS3P2 (PRSS3 pseudogene 2)
- RAB39B (RAB39B, member RAS oncogene family)
- RELN (reelin)
- RHAG (Rh associated glycoprotein)
- RIMKLA (ribosomal modification protein rimK like family member A)
- SALL1 (spalt like transcription factor 1)
- SERPINA1 (serpin family A member 1)
- SERPIND1 (serpin family D member 1)
- SLAMF9 (SLAM family member 9)
- SLC14A1 (solute carrier family 14 member 1 (Kidd blood group))
- SLC14A2 (solute carrier family 14 member 2)
- SNAP25 (synaptosome associated protein 25)
- SPN (sialophorin)
- SPP1 (secreted phosphoprotein 1)
- TF (transferrin)
- TFF1 (trefoil factor 1)
- TLR9 (toll like receptor 9)
- TNFSF12 (TNF superfamily member 12)
- TNFSF12-TNFSF13 (TNFSF12-TNFSF13 readthrough)
- UGT1A10 (UDP glucuronosyltransferase family 1 member A10)
- UGT1A7 (UDP glucuronosyltransferase family 1 member A7)
- UGT1A8 (UDP glucuronosyltransferase family 1 member A8)
- UGT1A9 (UDP glucuronosyltransferase family 1 member A9)
- USP17L1 (ubiquitin specific peptidase 17 like family member 1)
- USP17L10 (ubiquitin specific peptidase 17 like family member 10)
- USP17L11 (ubiquitin specific peptidase 17 like family member 11)
- USP17L12 (ubiquitin specific peptidase 17 like family member 12)
- USP17L13 (ubiquitin specific peptidase 17 like family member 13)
- USP17L15 (ubiquitin specific peptidase 17 like family member 15)
- USP17L17 (ubiquitin specific peptidase 17 like family member 17)
- USP17L18 (ubiquitin specific peptidase 17 like family member 18)
- USP17L19 (ubiquitin specific peptidase 17 like family member 19)
- USP17L2 (ubiquitin specific peptidase 17 like family member 2)
- USP17L20 (ubiquitin specific peptidase 17 like family member 20)
- USP17L21 (ubiquitin specific peptidase 17 like family member 21)
- USP17L22 (ubiquitin specific peptidase 17 like family member 22)
- USP17L24 (ubiquitin specific peptidase 17 like family member 24)
- USP17L25 (ubiquitin specific peptidase 17 like family member 25)
- USP17L26 (ubiquitin specific peptidase 17 like family member 26)
- USP17L27 (ubiquitin specific peptidase 17 like family member 27)
- USP17L28 (ubiquitin specific peptidase 17 like family member 28)
- USP17L29 (ubiquitin specific peptidase 17 like family member 29)
- USP17L3 (ubiquitin specific peptidase 17 like family member 3)
- USP17L30 (ubiquitin specific peptidase 17 like family member 30)
- USP17L4 (ubiquitin specific peptidase 17 like family member 4)
- USP17L5 (ubiquitin specific peptidase 17 like family member 5)
- USP17L6P (ubiquitin specific peptidase 17 like family member 6, pseudogene)
- USP17L7 (ubiquitin specific peptidase 17 like family member 7)
- USP17L8 (ubiquitin specific peptidase 17 like family member 8)
- VIL1 (villin 1)
